Organism: Escherichia coli K-12
Source: Gene Ontology annotations
Aspect: molecular function
Evidence codes: EXP inferred from experiment; IDA direct assay; IEA electronic annotation

Genes annotated directly (1):
- accC: enables, IDA PMID:10893421; EXP PMID:16793549; EXP PMID:19213731; IEA

Complexes and other annotated entities (1):
- Acetyl-CoA carboxylase complex: enables, IDA PMID:15066985

GO term: biotin carboxylase activity
Catalysis of the reaction: ATP + biotin-carboxyl-carrier protein + CO2 = ADP + phosphate + carboxybiotin-carboxyl-carrier protein.
Identifier: GO:0004075
Parent terms: is a ligase activity, forming carbon-nitrogen bonds
